skin fibrosis
Mus musculus, Mouse Genome Informatics, Mammalian Phenotype annotations of single-gene genotypes

invasion of fibrous connective tissue into the skin, often resulting from inflammation or injury

Identifier: MP:0009932
Synonyms: cutaneous fibrosis
Parent terms: is a abnormal skin morphology

Genes whose perturbation gives this phenotype (14):
- Aft (abnormal feet and tail): Aft/Aft<+> PMID:12514744
- Aldh18a1 (aldehyde dehydrogenase 18 family, member A1): Aldh18a1<tm1a(KOMP)Wtsi>/Aldh18a1<+> PMID:25340873
- Arpc1b (actin related protein 2/3 complex, subunit 1B): Arpc1b<tm1a(EUCOMM)Wtsi>/Arpc1b<tm1a(EUCOMM)Wtsi> PMID:25340873
- Cd19 (CD19 antigen): Cd19<tm1Tft>/Cd19<tm1Tft> PMID:18467694
- Col3a1 (collagen, type III, alpha 1): Col3a1<Tsk2>/Col3a1<+> PMID:8849351
- Fbn1 (fibrillin 1): Fbn1<Tsk>/Fbn1<+> PMID:11168809; Fbn1<tm3.1Hcd>/Fbn1<tm3.1Hcd> PMID:24107997
- Irf2 (interferon regulatory factor 2): Irf2<tm1Mak>/Irf2<tm1Mak> PMID:11114377
- Lncpint (long non-protein coding RNA, Trp53 induced transcript): Lncpint<tm1Vlcg>/Lncpint<tm1Vlcg> PMID:25909911
- Mmp14 (matrix metallopeptidase 14 (membrane-inserted)): Mmp14<tm1Hbh>/Mmp14<tm1Hbh> PMID:10520996
- Mpzl3 (myelin protein zero-like 3): Mpzl3<rc>/Mpzl3<rc> PMID:12514744
- Ntmt1 (N-terminal Xaa-Pro-Lys N-methyltransferase 1): Ntmt1<tm1(NCOM)Mfgc>/Ntmt1<tm1(NCOM)Mfgc> PMID:25843235
- Pbk (PDZ binding kinase): Pbk<tm1Zgdo>/Pbk<tm1Zgdo> PMID:21715333
- Rela (Rela proto-oncogene, NFKB subunit): Rela<tm2.1Gho>/Rela<tm2.1Gho> PMID:20713516
- Syt7 (synaptotagmin VII): Syt7<tm1Nan>/Syt7<tm1Nan> PMID:12925704
